Organism: Homo sapiens
Source: DSigDB
Evidence: ChEMBL activity

Targets (2):
- CYP1A2 (cytochrome P450 family 1 subfamily A member 2): AC50 1584.89 nM
- CYP2D6 (cytochrome P450 family 2 subfamily D member 6 (gene/pseudogene)): AC50 2511.89 nM; Potency 2511.9 nM

Compound: Acetylpromazine
